Organism: Homo sapiens
Source: miEAA, NPInter precursor

microRNAs (1):
- hsa-mir-1260b

microRNA set: KIAA1161
